CCUGGCA
Homo sapiens, miEAA, miRBase Seed family mature

microRNAs (2):
hsa-miR-221-5p hsa-miR-8073
